Gait, Shuffling
Homo sapiens, DisGeNET, all sources

UMLS: C0231688
Class: Finding

Score 0.3 or more (4):
- L1CAM (L1 cell adhesion molecule)
- SOD1 (superoxide dismutase 1)
- MSL3 (MSL complex subunit 3)
- TTC19 (tetratricopeptide repeat domain 19)

Score 0.1 to 0.3 (24):
CSF1R, TIMM8A, DYNC1H1, EIF4G1, GBA1, MECP2, POLG, SGCD, SLC18A2, SNCA, TAF1, TK2, KDM5C, NAA10, SYNJ1, DNAJC6, DNAJC13, FBXO7, GIGYF2, VPS35, ASXL3, C19orf12, RAB39B, LRRK2
